PMC4823830-ncomms11171-s8.xlsx-genes Down At commitment-Gene Symbol
Homo sapiens, Enrichr library Rummagene signatures

Study: PMC4823830
Set type: gene sets mined from supplementary tables of open-access papers
Resource: https://rummagene.com/

Labelled down (330):
ABCA2, ABLIM1, ACTB, ACTN4, ADGRE2, ADGRE5, AHCY, AKR1C1, AKR1C2, AKR1C3, AKR1C4, ALCAM, ALDH2, ANP32A, ANP32CP, ANXA7, AP1S2, APLP2, APOBEC3B, APOBEC3D, APOBEC3F, APOBEC3G, APOBEC3H, ARHGAP25, ARID1A,
ARL6IP5, ARPC1B, ARRB1, ASAH1, ATP1B1, ATP2A3, ATP6V0B, ATP6V0C, ATP6V0E1, ATP6V0E2, ATP9A, B4GALT6, BAALC, BASP1, BCAP31, BCR, BIN1, BLNK, BNIP3L, BTK, BZW2, C2CD2, CALR, CALU, CANX,
CAPNS1, CASP3, CASP6, CAT, CCND2, CD164, CD244, CD34, CD37, CD44, CD47, CD48, CD52, CD53, CD63, CD7, CD74, CD82, CDK4, CLEC4A, CNDP2, COMT, CORO1A, CORO1C, COTL1,
CPT1A, CREG1, CSDE1, CSRP2, CSTB, CTSS, CTSW, CYBA, CYFIP1, CYLD, CYTH4, CYTL1, DARS1, DDAH2, DDOST, DEPTOR, DERL1, DNMT3A, DNMT3B, DUSP6, EFHD2, EIF2S3, EIF2S3B, EIF5A, EIF5AL1,
ELMO1, EMP3, ENO1, ERG, ERP29, ESYT1, ETFA, ETV5, ETV6, EXT2, F2RL1, FADS2, FCMR, FDFT1, FLNA, FLT3, FSCN1, FTL, FXYD5, GALNT1, GALNT6, GANAB, GATM, GIMAP6, GLUD1,
GLUD2, GNB1, GNS, GPA33, GPX1, GSTP1, GYPC, HACD1, HHEX, HINT1, HK2, HLA-DMA, HLA-DRA, HPGDS, HSP90AB1, HSP90AB3P, HSPA9, HSPD1, IFITM1, IFITM2, IFITM3, IGFBP7, IGLL1, IGLL5, IMPA2,
INPP5D, IPO7, IQGAP2, IRAK3, IRF7, IRF8, ITGB7, ITM2A, ITM2B, ITM2C, JUP, KCTD12, KIAA0930, LAMP1, LAP3, LAPTM4B, LAPTM5, LAT2, LCP1, LGALS1, LIMS1, LMO2, LPAR6, LPXN, LRRFIP1,
LSP1, LST1, LTB, LY75, LY75-CD302, LY86, LYL1, LYN, MACF1, MACROH2A1, MAN2B1, MAP7, MAT2B, MAZ, MBOAT7, MBP, MCM2, MCM3, MCM4, MDK, MEF2C, MEST, MFSD1, MGLL, MICALL1,
MIOS, MLC1, MPDU1, MPO, MRPS27, MSH6, MYO1F, MYO5C, NBN, NCF4, NEU1, NFE2, NKG7, NME1, NPC2, NPDC1, NQO2, ORAI3, P2RX1, PARP1, PDIA3, PDIA6, PDLIM1, PEBP1, PECAM1,
PGD, PHB1, PIEZO1, PIGV, PKM, PLAC8, PLEK, PLIN3, PLP2, PLXNB2, POGK, PPIF, PPP3CA, PRDX4, PRF1, PRKAR1A, PRKCSH, PRKD3, PRNP, PROM1, PRPF19, PRR5L, PRSS1, PRSS2, PRSS3,
PRSS3P2, PTDSS1, PTPN6, PTPRD, PYCARD, RAC2, RALA, RALBP1, RAP1GAP2, RASGRP2, RASSF2, RBBP4, RCBTB2, RHOBTB1, RHOG, RIN3, RNF130, RNF144A, RPN2, RUNX3, S100A4, SASH3, SELL, SERPINB1, SERPINB6,
SERPINB9, SERPINE2, SH3BGRL3, SH3BP4, SH3BP5, SKAP2, SLC39A8, SMURF2, SNAP29, SORL1, SPARC, SPINK2, SPON1, SPTBN1, SPTLC2, SRGN, SRM, STAP1, STAT3, STK10, STOM, TAGLN2, TALDO1, TAPBP, TASP1,
TBXAS1, TCF4, TESC, TFEC, TFRC, TGFB1, TMED9, TNFRSF4, TNFSF10, TNFSF4, TNS3, TPM4, TPP1, TRAF5, TSN, TSPAN13, TSPAN7, TST, VAMP8, VAV3, VCL, VIM, VPREB1, VTI1B, WASF2,
WDR41, XYLT1, YBX3, YWHAE, ZMIZ1
